neurodevelopmental disorder with thin corpus callosum, hypotonia, and absent language
Rattus norvegicus, Alliance of Genome Resources disease annotations

An autosomal recessive intellectual developmental disorder characterized by microcephaly, thinning of the corpus callosum, intellectual disability, hypotonia, and spasticity that has material basis in homozygous or compound heterozygous mutation in the EEF1D gene on chromosome 8q24.

Identifier: DOID:0070819
Synonyms: NEDTCHAL
Parent terms: is a autosomal recessive intellectual developmental disorder; is a Muscle Hypotonia; is a language disorder
Evidence codes: IEA electronic annotation

Associated genes (1):
- Eef1d (eukaryotic translation elongation factor 1 delta): implicated via orthology, IEA based on EEF1D (Hsa)
